GO term: mannan biosynthetic process
Species: Aspergillus nidulans FGSC A4
Database: Gene Ontology annotations
Description: The chemical reactions and pathways resulting in the formation of mannan, the main hemicellulose of soft (coniferous) wood, made up of D-mannose, D-glucose and D-galactose.
Identifier: GO:0046354
Synonyms: mannan anabolism; mannan biosynthesis; mannan formation; mannan synthesis
Parent terms: is a mannan metabolic process; is a cell wall polysaccharide biosynthetic process
Aspect: biological process
Evidence codes: IBA biological aspect of ancestor

Genes annotated directly (2):
- ANIA_06571 (alpha-mannosyltransferase): involved in, IBA
- ANIA_06857 (alpha-mannosyltransferase): involved in, IBA
